# regulation of timing of catagen (GO:0051794)

Organism: Mus musculus
Source: miEAA, GO Annotations indirect mature

microRNAs (15):
mmu-miR-1192, mmu-miR-141-3p, mmu-miR-145a-5p, mmu-miR-199a-5p, mmu-miR-200a-3p, mmu-miR-2136, mmu-miR-23a-3p, mmu-miR-23b-3p, mmu-miR-31-5p, mmu-miR-335-3p, mmu-miR-466d-5p, mmu-miR-466i-5p, mmu-miR-466k, mmu-miR-466l-5p, mmu-miR-495-3p
